# copper ion homeostasis (GO:0055070)

Organism: Saccharomyces cerevisiae
Source: YeastEnrichr library GO Biological Process 2018
Set type: genes annotated to a Gene Ontology biological process

Genes (16):
COA6, CTR2, MAC1, SOD1, YLR126C, EMP70, TMN2, VMA3, GEF1, ICS3, SLF1, CUP2, HAA1, SMF1, PIC2, TMN3
